Gene set: H3K9ac_Stomach Mucosa
Species: Homo sapiens
Database: Harmonizome dataset Roadmap Epigenomics Histone Modification Site Profiles
Set type: histone modification site profile
Association: gene-histone modification site profile associations by modification of histone near gene in cell or tissue
Measurement: histone DNA-binding by ChIP-seq

Genes (2906):
A2M, A4GNT, AAGAB, ABCA2, ABCA7, ABCB7, ABCB8, ABCC3, ABCD1, ABCE1, ABCG1, ABCG2, ABHD1, ABHD6, ABI3, ABI3BP, ABO, ABTB1, ACAD10, ACE, ACKR3, ACO1, ACOT4, ACOT8, ACOT9,
ACP3, ACSF2, ACSL4, ACSS3, ACTR1A, ACVR1C, ADAM17, ADAM32, ADAMTS1, ADAMTS3, ADAMTSL5, ADCK2, ADCY6, ADGB, ADGRD1, ADGRL1, ADH1B, ADPRH, ADSS1, AFAP1, AFG2A, AFG2B, AFG3L1P, AGBL2, AGBL4,
AGER, AGK, AGMO, AGPAT5, AHCYL1, AIRIM, AK8, AKAP10, AKAP5, AKAP7, AKAP8L, AKIP1, ALDH3A2, ALDH5A1, ALDH9A1, ALG12, ALG13, ALG3, ALG8, ALKBH3, ALKBH6, AMBRA1, AMDHD1, AMER1, AMOT,
AMOTL1, AMZ2, ANAPC10, ANAPC4, ANAPC7, ANGEL2, ANKEF1, ANKHD1, ANKHD1-EIF4EBP3, ANKIB1, ANKRD13A, ANKRD16, ANKRD20A5P, ANKRD24, ANKRD26, ANKRD27, ANKRD29, ANKRD36, ANKRD36B, ANKRD37, ANKS1B, ANKS4B, ANO5, ANXA1, ANXA2R,
AOAH, AOPEP, AP1M1, AP1S2, AP3B1, AP4E1, APAF1, APEH, APEX1, APH1B, APMAP, APOBEC3C, APOBEC3D, APOBEC3F, APOBEC3G, APOBEC4, APOC1, APOL6, APOO, APOOL, APTX, ARB2A, ARFGEF3, ARFRP1, ARHGAP1,
ARHGAP22, ARHGAP40, ARHGAP42, ARHGAP45, ARHGDIB, ARHGDIG, ARHGEF10, ARHGEF10L, ARHGEF19, ARHGEF3, ARHGEF7, ARID3A, ARID4A, ARL2, ARL2-SNX15, ARL3, ARL5B, ARL5C, ARMC6, ARMC8, ARMH4, ARNT2, ARSD, ARSG, ARSI,
ART5, ARV1, AS3MT, ASAH2B, ASAP1, ASB13, ASB2, ASB8, ASCC1, ASF1B, ASNSD1, ASTL, ATAD1, ATAD3B, ATAD5, ATE1, ATF2, ATG10, ATG14, ATG2B, ATG4D, ATM, ATOH8, ATOSB, ATP13A2,
ATP13A4, ATP1A1-AS1, ATP2A1, ATP2C1, ATP5F1A, ATP5MG, ATP5MK, ATP7B, ATP8B1, ATP8B2, ATP9B, ATRX, ATXN1, ATXN3, ATXN7L2, AURKB, AUTS2, AVIL, B3GALT5-AS1, B3GALT6, B3GLCT, B3GNT3, B4GALT6, BABAM2, BACE2,
BAIAP3, BANP, BATF2, BBIP1, BBS4, BCAM, BCAP31, BCAS3, BCKDHA, BCKDHB, BCL10, BCL2L11, BCL9, BCO1, BCS1L, BEND6, BET1, BEX2, BEX4, BHMT2, BICC1, BICD1, BIN3, BLM, BLOC1S2,
BLTP2, BLTP3A, BMAL1, BMI1, BMPR1A, BMS1, BMS1P4, BNIP3L, BORA, BORCS8, BORCS8-MEF2B, BPNT1, BPNT2, BRAP, BRCC3, BRMS1L, BSN, BSN-DT, BST1, BST2, BTBD2, BTBD8, BTN2A2, BTN3A1, BTN3A2,
BTN3A3, BTNL8, BTRC, BYSL, BZW2, C10orf88, C11orf71, C15orf40, C16orf46, C17orf75, C18orf54, C19orf25, C19orf44, C19orf48P, C1D, C1GALT1C1, C1orf122, C1QTNF1, C1QTNF2, C1QTNF6, C2orf15, C2orf42, C3orf38, C3orf80, C4orf36,
C4orf46, C4orf51, C5orf22, C5orf24, C5orf34, C5orf52, C9orf163, CA11, CA5B, CA9, CACNA2D2, CACNB2, CACTIN, CADPS, CALD1, CALY, CAMK1, CAMK1D, CAMLG, CAMSAP2, CAPN10, CAPN13, CAPN15, CAPN7, CAPN8,
CAPS2, CARD11, CASK, CASP12, CASP8AP2, CATIP, CBFA2T2, CBX2, CBX5, CBY1, CCAR1, CCDC120, CCDC134, CCDC141, CCDC144BP, CCDC146, CCDC163, CCDC175, CCDC178, CCDC18, CCDC180, CCDC28A, CCDC39, CCDC40, CCDC43,
CCDC47, CCDC59, CCDC62, CCDC8, CCDC82, CCDC83, CCDC87, CCM2, CCN5, CCNB1, CCNB1IP1, CCNB2, CCNDBP1, CCNE1, CCNG1, CCNK, CCRL2, CCS, CCT2, CCT6A2P, CCT6B, CCZ1B, CD109, CD300LF, CD34,
CD3D, CD40, CD48, CD58, CD6, CD72, CD8A, CD99L2, CD99P1, CDADC1, CDC123, CDC14B, CDC23, CDC37L1, CDC50B, CDCA7, CDCP2, CDH3, CDHR3, CDHR5, CDK11A, CDK11B, CDK19, CDK20, CDK5RAP1,
CDK5RAP2, CDK7, CDKL2, CDKN2B, CDNF, CDO1, CDV3, CEBPA, CEBPB, CEBPZ, CELF1, CELSR2, CENPBD1P, CENPC, CENPF, CENPK, CENPL, CENPO, CENPP, CEP131, CEP15, CEP295, CEP350, CEP41, CEP57,
CEP72, CERKL, CETN2, CETN3, CFAP206, CFAP299, CFAP300, CFAP36, CFAP43, CFAP46, CFAP57, CFAP61, CFAP70, CFAP92, CFI, CGGBP1, CHAF1B, CHAMP1, CHCHD4, CHCHD5, CHCHD6, CHCHD7, CHCT1, CHEK1, CHFR,
CHIC1, CHLSN, CHM, CHMP1A, CHMP4C, CHRD, CHRNA5, CHST13, CHTOP, CIAO2A, CIB2, CIC, CIDEB, CIMAP3, CIMIP2B, CIMIP6, CINP, CIP2A, CISH, CIT, CKAP2, CKMT2, CLCN3, CLCN4, CLGN,
CLHC1, CLPTM1L, CLPX, CLSTN1, CLSTN3, CLTCL1, CLU, CLUHP3, CLYBL, CMAHP, CMC2, CMC4, CMSS1, CMTM7, CMYA5, CNIH4, CNOT12, CNOT6L, CNOT7, CNRIP1, CNTD1, CNTLN, COA4, COA6, COBL,
COBLL1, COCH, COIL, COL14A1, COL4A6, COL8A1, COMMD2, COMMD7, COP1, COPB2, COPG2, COPS2, COPS5, COPS6, COQ3, COQ7, COX10, COX16, COX19, COX4I1, COX6A1, CPAP, CPEB3, CPNE2, CPNE8,
CPQ, CPTP, CRADD, CRBN, CREBRF, CREG1, CRELD1, CRELD2, CRPPA, CRYAB, CRYL1, CS, CSK, CSNK1G1, CSRP2, CSTF2, CSTF2T, CTDP1, CTDSPL2, CTNNAL1, CTTNBP2, CUL2, CUL3, CWF19L2, CXCL2,
CXorf58, CXXC5, CYB5R5, CYBA, CYBC1, CYCS, CYFIP1, CYP2J2, CYP2U1, CYP39A1, CYP4F11, CYP4F24P, CYP4F3, CYP7B1, CYRIA, DACH1, DACH2, DAPP1, DARS2, DAW1, DBF4B, DBIL5P, DBNDD2, DCAF15, DCAF4,
DCAF6, DCLK2, DCLRE1A, DCPS, DCTN6, DCTPP1, DDHD2, DDIT4L, DDOST, DDX11, DDX12P, DDX19B, DDX42, DDX49, DDX51, DDX52, DDX55, DDX59, DECR1, DEDD, DEDD2, DEFB1, DENND2C, DENND5A, DEPDC1,
DERA, DGKA, DHDH, DHODH, DHRS3, DHRS4, DHRS4L1, DHTKD1, DHX29, DHX30, DHX33, DHX57, DHX8, DIAPH3, DIMT1, DIP2C, DIP2C-AS1, DIS3L2, DISC1, DKC1, DLX2, DMAC2L, DMGDH, DNA2, DNAAF10,
DNAAF5, DNAAF8, DNAH1, DNAH12, DNAH7, DNAI1, DNAI3, DNAJA4, DNAJB14, DNAJB9, DNAJC1, DNAJC11, DNAJC18, DNAJC28, DNAJC5B, DNAL4, DND1, DNM3, DNM3OS, DNTTIP1, DOC2B, DOC2GP, DOCK1, DOCK8-AS1, DOK5,
DPH3, DPH6, DPY19L2, DPY19L2P2, DPY30, DRAM1, DRC2, DRC3, DRG2, DROSHA, DSEL, DTNB, DUSP10, DUSP12, DUSP23, DXO, DYNC1I1, DYNLL1, DYNLRB2, DYNLT2B, DYNLT3, DZIP3, EBP, ECD, ECE2,
ECHDC3, ECHS1, ECI2, ECT2L, EDC3, EDC4, EEF1AKMT1, EEF1D, EEFSEC, EEIG2, EFCAB13, EFHC2, EFHD1, EFNA3, EFNA4, EFNA5, EFNB3, EGFEM1P, EGOT, EHD3, EID2, EIF1AY, EIF2A, EIF2AK2, EIF2AK4,
EIF2B3, EIF2B5, EIF2S3, EIF3F, EIF3G, ELAPOR2, ELF1, ELK1, ELK3, ELMOD2, ELOVL3, ELOVL4, ELOVL7, ELP6, EMB, EMBP1, EMC2, EMC3, EMC7, EMC8, EMILIN2, EML5, EML6, EMP1, EMSY,
ENAH, ENGASE, ENO4, ENPP4, ENPP5, ENTREP1, EOLA1, EPB41, EPB41L4A, EPB41L5, EPC2, EPG5, EPHB1, EPHX4, EPM2A, EPRS1, EPS8L3, ERAL1, ERBIN, ERC1, ERCC6, ERCC8, EREG, ERG28, ERI1,
ERI2, ERMAP, ESR2, ESYT2, ETFA, ETFDH, ETNK2, EVC2, EVI5, EXO1, EXO5, EXOC1, EXOC3, EXOC7, EXOSC5, EXOSC9, EXPH5, F10, F2R, F2RL1, FAAH2, FABP3, FABP6, FADS3, FAF1,
FAHD1, FAHD2A, FAHD2B, FAM111B, FAM120A2P, FAM124A, FAM13B, FAM149B1, FAM156A, FAM161A, FAM161B, FAM168B, FAM177B, FAM185A, FAM204A, FAM218A, FAM219A, FAM234A, FAM241B, FAM3A, FAM3C, FAM3D, FAM47E-STBD1, FAM50B, FAM53A,
FAM66B, FAM66C, FAM81A, FAM86C1P, FAM86C2P, FAM86DP, FAM86EP, FAM90A1, FAXC, FAXDC2, FBF1, FBXL12, FBXL17, FBXL18, FBXL19-AS1, FBXL5, FBXO11, FBXO2, FBXO22, FBXO25, FBXO3, FBXO30, FBXO45, FBXO47, FBXO48,
FBXW9, FCGRT, FCSK, FDX2, FECH, FER1L5, FER1L6-AS1, FERMT2, FERRY3, FGD1, FGD3, FGF11, FGF14-IT1, FGF18, FGF20, FGF7, FGFR1OP2, FGFRL1, FHIT, FHOD3, FILIP1, FIP1L1, FKBP1B, FKTN, FLCN,
FLJ33534, FLT3LG, FLVCR2, FMC1, FMNL3, FMR1, FN1, FNBP1L, FNTB, FOXL1, FOXO1, FOXP1, FOXQ1, FPGT, FPGT-TNNI3K, FRMD3, FRY, FTCDNL1, FTO, FUT9, FXYD1, FYB2, FZD3, G6PC3, G6PD,
GAK, GAL3ST4, GALNT11, GALNT18, GAMT, GANAB, GARIN5A, GAS2, GAS2L3, GAS5, GAS7, GBF1, GBP1P1, GBP3, GCA, GCSH, GDAP1, GEMIN4, GFM1, GFOD3P, GGA2, GGT5, GGT6, GHR, GHRLOS,
GIMAP2, GIMAP5, GIMAP6, GIMAP8, GINS4, GIPC2, GIT1, GJB6, GKAP1, GLB1, GLB1L2, GLDN, GLI4, GLMN, GLO1, GLOD5, GLYATL1, GMCL1, GMEB2, GMPR, GNA14, GNAZ, GNG2, GNGT2, GNL3,
GNPDA2, GNPTG, GOLGA2, GOLGA8A, GOLGA8B, GOLGB1, GOLM2, GOLT1A, GOLT1B, GOPC, GOSR2, GPA33, GPALPP1, GPAM, GPAT3, GPAT4, GPATCH2L, GPATCH3, GPER1, GPI, GPM6A, GPR107, GPR137C, GPR161, GPR176,
GPR19, GPRC5B, GPS1, GRAMD1B, GREB1L, GREM2, GRIA4, GRIN2A, GRIN2D, GRSF1, GRTP1, GSAP, GSK3B, GSTO2, GTF2A2, GTF2F2, GTF3C5, GTF3C6, GUF1, GUSBP1, GUSBP2, GUSBP5, H1-10, H1-10-AS1, H2AC25,
H2BC18, H2BC26, H3-3B, H3C10, H3C11, H3C8, H4C11, H4C3, HAAO, HABP4, HACE1, HACL2, HAGH, HAR1B, HASPIN, HAUS3, HAUS5, HAX1, HBP1, HCAR1, HCG11, HDAC1, HDAC6, HDDC3, HDGFL2,
HDHD2, HDIP1, HDX, HEBP1, HECA, HECTD1, HECTD2, HECTD4, HELLS, HELQ, HERC1, HERC3, HEXA, HEXA-AS1, HEXIM1, HFM1, HGF, HIBADH, HIGD2B, HIKESHI, HINT1, HIRIP3, HIVEP3, HJURP, HLCS,
HLTF, HMCN1, HMGCL, HMGN1, HMGN5, HMMR, HNRNPA1L2, HPRT1, HS2ST1, HS3ST3B1, HSD17B2, HSD17B7, HSD17B7P2, HSDL2, HSF2BP, HSPA12A, HSPA12B, HSPA6, HTR1E, HTR7P1, ICA1L, ICAM2, ICAM3, ICAM5, IDH3G,
IDNK, IDS, IFFO1, IFI44L, IFIH1, IFITM10, IFNAR2, IFT122, IFT20, IFT43, IFT52, IFT70A, IFTAP, IGBP1, IGF1R, IGFBP3, IGFBP6, IGFLR1, IGSF11, IGSF8, IL12B, IL12RB1, IL18, IL1RAP, IL22RA1,
IL27RA, IL4I1, IL5RA, ILDR1, ILDR2, ING3, ING4, ING5, INIP, INO80E, INPP4B, INPP5B, INPP5D, INPP5E, INPP5F, INPP5J, INSIG1, INSIG2, INSR, INTS12, INTS13, INTS15, IP6K1, IPPK, IQCH,
IRAG1, IRAK1, IRAK2, IRS2, ISOC2, ITFG1, ITGA10, ITGA3, ITGAE, ITGB1, ITGB7, ITPRIPL2, JAM2, JAM3, JKAMP, JMJD1C, JMJD7, JMJD7-PLA2G4B, JOSD2, JPH1, JPH2, JPT2, JPX, JRKL, KATNA1,
KATNAL2, KBTBD4, KCNAB2, KCND1, KCNG1, KCNH1, KCNJ2, KCNMA1, KCNMB4, KCNT2, KCTD13, KCTD8, KDM1A, KDM3B, KDM4B, KDM5D, KHDC1, KIAA0319L, KIAA0586, KIAA0825, KIAA1143, KIAA1328, KIF14, KIF15, KIF18B,
KIF20B, KIF21A, KIF27, KIF3B, KIF4A, KIF6, KIF9, KIFAP3, KIT, KL, KLC1, KLF8, KLHDC7A, KLHDC9, KLHL18, KLHL26, KLHL32, KLHL8, KMO, KMT2C, KMT5C, KPNA2, KPTN, KRABD4, KRCC1,
KRIT1, KSR2, KTN1, KTN1-AS1, KYNU, L2HGDH, L3HYPDH, L3MBTL1, L3MBTL4, LACTB, LAMA3, LAMB2, LAMP3, LAMTOR3, LANCL1, LARGE1, LARP7, LBX2, LCA5L, LCMT1, LCORL, LDAH, LDB2, LDLRAD1, LDLRAD3,
LEFTY1, LEKR1, LENG1, LEPR, LEPROT, LGMN, LHFPL6, LIAT1, LIMA1, LIMD2, LIMS1, LINC00173, LINC00240, LINC00324, LINC00482, LINC00612, LINC00652, LINC01547, LINC02693, LINC02872, LINC02897, LIPH, LIPT2, LLGL1, LMBR1,
LMF2, LNPEP, LNPK, LOC100128398, LOC100129361, LOC100132215, LOC100132356, LOC100133091, LOC100134868, LOC100240735, LOC100268168, LOC100270746, LOC100270804, LOC100272217, LOC100287015, LOC100287846, LOC100288069, LOC100288974, LOC100289561, LOC100379224, LOC100499484, LOC100499489, LOC100505622, LOC100505715, LOC100506469,
LOC100506474, LOC100507250, LOC100507462, LOC100507564, LOC100630923, LOC155060, LOC220729, LOC257396, LOC283299, LOC284009, LOC285074, LOC344967, LOC389765, LOC439994, LOC440434, LOC440461, LOC441242, LOC554223, LOC642846, LOC643542, LOC643770, LOC644554, LOC644656, LOC644838, LOC645513,
LOC646762, LOC648987, LOC653486, LOC728323, LOC728392, LOC728613, LOC728819, LOC729506, LOC81691, LOC93432, LONRF1, LONRF2, LOXL3, LPAR2, LRAT, LRBA, LRCH4, LRFN3, LRIF1, LRP12, LRP4, LRPPRC, LRRC2, LRRC28, LRRC31,
LRRC34, LRRC40, LRRC41, LRRC49, LRRC75B, LRRC8E, LRRCC1, LRRFIP1, LRRIQ3, LRRK1, LRSAM1, LSM11, LSM14B, LSS, LTV1, LUZP6, LY6E, LY75, LY75-CD302, LYAR, LYNX1, LYPLA1, LYRM2, LYRM4, LYSMD1,
M6PR, MACO1, MACROD1, MAGED1, MAGOH, MAIP1, MAK, MAK16, MALSU1, MALT1, MAN2B2, MANEA, MAOA, MAP10, MAP1LC3A, MAP1LC3B2, MAP1S, MAP3K4, MAP3K5, MAP3K8, MAP4K4, MAP7, MAP7D1, MAPK11, MAPK1IP1L,
MAPK4, MAPKAPK3, MAPKAPK5-AS1, MAPRE3, MARCHF5, MARCKSL1, MARK1, MARK4, MARVELD3, MBD3, MBD4, MBD5, MBTPS1, MBTPS2, MCCC1, MCCC2, MCF2L2, MCFD2, MCM10, MCM3AP, MCM3AP-AS1, MCM5, MCM8, MCMBP, MCMDC2,
MCOLN2, MCPH1, MCTP1, MDH1, MDK, ME2, MECR, MED19, MED20, MED28, MED30, MED6, MEGF11, METAP1, METAP1D, METAP2, METTL14, METTL18, METTL25, METTL25B, METTL2A, METTL2B, METTL5, MEX3B, MEX3D,
MFAP3L, MFN1, MFSD8, MGC72080, MGMT, MICALL2, MICU2, MIF, MIIP, MINDY1, MINDY3, MINDY4, MIPEP, MIR125B1, MIR1292, MIR1915, MIR1915HG, MIR199A2, MIR2861, MIR3064, MIR30A, MIR3136, MIR3153, MIR3158-2, MIR3184,
MIR3197, MIR3665, MIR3936HG, MIR3960, MIR423, MIR4434, MIR4437, MIR4467, MIR4482, MIR4657, MIR4708, MIR4741, MIR4754, MIR4757, MIR4777, MIR4784, MIR5047, MIR548C, MIR600HG, MIR615, MIR718, MIS18A, MISO1, MITF, MIX23,
MLF1, MLST8, MMAA, MMAB, MMACHC, MMD, MME, MMGT1, MMP16, MMS19, MMS22L, MND1, MNS1, MOB1B, MOCS2, MOGAT1, MORN2, MOXD1, MPHOSPH6, MPHOSPH8, MPV17L2, MRNIP, MRPL1, MRPL11, MRPL13,
MRPL14, MRPL15, MRPL3, MRPL37, MRPL38, MRPL4, MRPL45, MRPL47, MRPL50, MRPL54, MRPL58, MRPS12, MRPS14, MRPS16, MRPS17, MRPS18C, MRPS2, MRPS24, MRPS27, MRPS30, MRS2, MS4A8, MSH2, MSH6, MSL3,
MSL3B, MSMB, MSMO1, MSRB3, MST1, MSTO1, MSX2, MT1F, MT1M, MTBP, MTCP1, MTDH, MTERF1, MTF1, MTFR2, MTG2, MTHFD2L, MTIF2, MTMR14, MTMR8, MTMR9, MTNR1A, MTPN, MTREX, MTRFR,
MTTP, MTURN, MTX3, MUM1, MVB12A, MVD, MYBL1, MYBPHL, MYCBP, MYCBP2, MYCNOS, MYL9, MYLK-AS1, MYO1E, MYO1F, MYO5A, MYO9B, MYOF, MYPOP, MZT1, N4BP2, N4BP2L1, N4BP3, NAA15, NAA35,
NAA60, NACAD, NAGK, NAGPA, NAIF1, NAP1L2, NARS2, NATD1, NBAS, NBN, NBPF15, NBPF3, NCAPG2, NCBP1, NCDN, NCK1, NCK2, NCMAP, NCOA7, NCOR1, NCS1, NDUFA12, NDUFA6, NDUFA9, NDUFAB1,
NDUFAF2, NDUFAF7, NDUFAF8, NDUFB11, NDUFB2, NDUFB5, NDUFB9, NDUFS3, NDUFV1, NEBL, NECAB1, NEGR1, NEIL3, NEK10, NEK2, NEK5, NEK9, NEMP1, NEURL1, NEURL2, NEXN, NF1, NFASC, NFATC4, NFKB1,
NFKBIB, NFS1, NFU1, NGEF, NGRN, NHEJ1, NHLRC1, NHLRC2, NID2, NIM1K, NINJ2, NINL, NIPA2, NIPAL2, NIPAL4, NIPSNAP1, NIPSNAP3B, NKAIN3, NKAP, NKAPP1, NKRF, NLE1, NLGN3, NLRP14, NLRX1,
NME4, NME5, NME9, NMI, NMNAT1, NMRAL2P, NMT2, NMU, NNMT, NNT, NOC2L, NOC3L, NOC4L, NOL8, NOL9, NOLC1, NOP14, NOP56, NOP9, NOTCH1, NPAT, NPHP1, NPHP3, NPHP3-ACAD11, NPHP4,
NPLOC4, NPM2, NPNT, NPRL3, NRADDP, NRDE2, NRGN, NRP2, NRSN2, NSD2, NSDHL, NSL1, NSRP1, NSUN7, NT5C, NT5C3A, NT5C3B, NT5DC2, NTAN1, NTPCR, NTRK1, NUDT14, NUDT15, NUDT18, NUDT19,
NUDT3, NUDT5, NUDT6, NUDT9, NUFIP1, NUMA1, NUP205, NUP35, NUP62CL, NUP93, OAS1, OAS2, OBI1, OCIAD1, OCRL, ODAD4, ODF2, OFD1, OGDH, OGG1, OPA1, OPHN1, OPN3, ORC2, ORC3,
OS9, OSBPL2, OSBPL3, OSGEP, OSGIN2, OSMR, OSR2, OSTCP1, OTULIN, OXCT1, OXLD1, OXNAD1, P2RX1, P2RX4, P2RX6, P2RY2, PAAF1, PABPC1L, PACRGL, PACSIN2, PACSIN3, PAICS, PAK4, PALM2AKAP2, PALMD,
PAN3, PAN3-AS1, PARP14, PARP9, PARPBP, PATJ, PAWR, PAXBP1-AS1, PAXIP1, PBK, PC, PCBD2, PCCA, PCDH7, PCDHGA10, PCED1A, PCGF2, PCGF3, PCLAF, PCLO, PCNX2, PCOTH, PDCD10, PDCD11, PDCD2,
PDE9A, PDHA1, PDHB, PDLIM7, PDP1, PDSS1, PDSS2, PDZD11, PDZD7, PDZK1IP1, PEMT, PEPD, PERP, PET100, PEX1, PEX11G, PEX19, PEX2, PEX3, PEX39, PFKM, PGAM5, PGAP1, PGAP6, PGBD1,
PGGHG, PGM1, PHC1, PHF10, PHF20L1, PHF6, PHKA1, PHKA2, PHKB, PHLDA2, PHLDB3, PHTF1, PIAS1, PIGB, PIGH, PIGK, PIGM, PIGQ, PIGU, PIGZ, PIM2, PIN4, PIP4K2C, PITPNA, PJA2,
PKD2L2, PKHD1L1, PKMYT1, PKN1, PKN3, PLA1A, PLA2G4A, PLA2R1, PLAAT2, PLAAT3, PLAAT5, PLAG1, PLAGL1, PLAU, PLCE1, PLCG2, PLCL1, PLEKHA1, PLEKHF1, PLEKHG1, PLEKHM1P1, PLEKHM2, PLGRKT, PLIN2, PLS1,
PLXDC1, PMM2, PMS2P1, PNMA2, PNO1, PNPLA4, PODXL, POGZ, POLA2, POLD3, POLE4, POLQ, POLR2B, POLR2J3, POLR2J4, POLRMT, POM121, POM121C, POMP, POMZP3, PON2, POPDC1, PORCN, POT1, POU2F2,
PPAN, PPAN-P2RY11, PPARA, PPAT, PPFIA2, PPFIBP2, PPHLN1, PPIC, PPM1J, PPME1, PPP1R21, PPP1R26, PPP1R3D, PPP1R3G, PPP1R42, PPP1R9B, PPP2R3B, PPP2R5B, PPP2R5E, PPP4R1L, PPWD1, PQBP1, PRCD, PRDX4, PRDX5,
PRELID3A, PREX2, PRIMA1, PRKAA2, PRKCH, PRKD1, PRKRIP1, PRMT9, PRPF18, PRPF31, PRPF40B, PRPH, PRR18, PRR5, PRR7, PRRG4, PRRT1, PRSS35, PRUNE1, PRXL2A, PSAPL1, PSEN1, PSIP1, PSMA3-AS1, PSMC5,
PSMD14, PSMD3, PSMD6, PSME3IP1, PSMG2, PSRC1, PSTK, PTCH2, PTDSS1, PTGER1, PTGS2, PTPMT1, PTPN13, PTPN7, PTPRM, PTRH1, PTRHD1, PTTG1, PURG, PUS1, PVR, PWP1, PWWP2A, PXMP2, PYCR1,
QDPR, QNG1, QPCT, QRSL1, QSER1, QTRT1, R3HCC1L, R3HDM1, RAB22A, RAB23, RAB2B, RAB30, RAB3A, RAB4B, RAB4B-EGLN2, RAB5IF, RAB9B, RABL2A, RACGAP1, RAD17, RAD21L1, RAD50, RAD51AP1, RAD51AP2, RADX,
RAET1K, RAI1, RAI14, RALY, RAMAC, RANBP10, RAP1GAP2, RAP2C, RAPGEF4, RARRES1, RARS1, RARS2, RASD2, RASL12, RASSF8, RBAK, RBAK-RBAKDN, RBBP8, RBFA, RBFOX2, RBM10, RBM11, RBM12B-AS1, RBM15B, RBM19,
RBM24, RBM25, RBM34, RBM43, RBM45, RBM48, RBM4B, RBM7, RBMX2, RCC1, RCC1L, RCHY1, RCN2, RCOR3, RCSD1, RDH13, RDM1, RECK, RECQL, REEP3, REEP6, RELB, RELL1, REM1, RFC1,
RFC3, RFC4, RFNG, RGS17, RGS22, RGS9BP, RHBG, RHEBL1, RHOJ, RHOT2, RIBC2, RIC3, RICTOR, RIIAD1, RILP, RIMKLA, RIN1, RIOK2, RMI2, RMND5A, RNASE1, RNASEH1, RND1, RNF128, RNF144A,
RNF169, RNF20, RNF207, RNF216, RNF216P1, RNF217-AS1, RNF38, RNFT1, RNLS, RNPS1, RNU11, RNU4ATAC, RNU6ATAC, ROMO1, RPA2, RPAP2, RPGR, RPGRIP1L, RPL10A, RPL12, RPL14, RPL23AP53, RPL23AP7, RPL26L1, RPL27,
RPL36AL, RPL39L, RPP25L, RPP40, RPPH1, RPRD1B, RPRD2, RPS13, RPS15, RPS2P32, RPS4Y1, RPS5, RPS6KA6, RPTOR, RRAGD, RRAS, RRN3, RRP1, RRP1B, RRP7BP, RSF1, RSL1D1, RSL24D1, RSPH1, RSPH4A,
RSPRY1, RTN1, RTN4IP1, RTP4, RTTN, RUBCN, RUNDC3A, RUNDC3B, RUSC1-AS1, RUSF1, RWDD2A, RYK, S100A13, S100A16, S1PR4, SAC3D1, SACK1B, SALL1, SALL2, SAMD12-AS1, SAMD4A, SAMD8, SAMD9, SAP18, SARS2,
SASH1, SASS6, SBDS, SBDSP1, SCAMP3, SCAND1, SCAP, SCARA3, SCGB1C1, SCGB2A1, SCIN, SCLY, SCMH1, SCN3B, SCN9A, SCRIB, SCUBE3, SDE2, SDF2L1, SDF4, SDHAF4, SDHAP1, SDHAP2, SDHAP3, SDR42E1,
SEC11C, SEC16B, SEC24A, SEC31B, SEC61A2, SELENOF, SELENON, SELL, SEMA4F, SEMA5A, SENP1, SENP2, SEPTIN10, SEPTIN7P2, SEPTIN7P9, SERBP1, SERGEF, SERHL2, SERINC1, SERP1, SERPINE2, SESN1, SESTD1, SETD3, SETD5,
SETDB1, SEZ6L2, SF3A2, SF3B5, SF3B6, SFRP4, SFSWAP, SFXN2, SFXN3, SGIP1, SGK2, SGK3, SGO1, SGTA, SH2B1, SH3BGRL, SH3KBP1, SHCBP1, SHF, SHFL, SHOC2, SHROOM4, SIAH1, SIKE1, SIRT2,
SIRT5, SIX2, SKA1, SLAIN1, SLAIN2, SLC12A2, SLC15A3, SLC16A2, SLC16A9, SLC17A5, SLC1A4, SLC20A2, SLC25A14, SLC25A16, SLC25A17, SLC25A24, SLC25A27, SLC25A29, SLC25A38, SLC25A4, SLC25A42, SLC25A46, SLC25A5-AS1, SLC26A1, SLC26A2,
SLC26A5, SLC26A6, SLC27A1, SLC29A3, SLC2A12, SLC2A4, SLC2A8, SLC30A6, SLC30A9, SLC33A2, SLC35B4, SLC35C1, SLC35D3, SLC35D4, SLC35E4, SLC35F2, SLC35F5, SLC35G1, SLC35G2, SLC36A4, SLC37A2, SLC38A6, SLC38A9, SLC39A8, SLC43A2,
SLC44A3, SLC45A4, SLC4A11, SLC5A1, SLC66A1LP, SLC6A14, SLC6A20, SLC71A3P, SLC7A1, SLC7A7, SLC9A7, SLC9B1, SLC9C1, SLC9C2, SLC9D1, SLF1, SLFN11, SLFN12L, SLFN5, SLX4, SLX9, SMAD4, SMAD9, SMARCB1, SMC1A,
SMC2, SMC5, SMG1, SMG8, SMIM8, SMO, SMPD4, SMYD4, SNAI3, SNAPC4, SNCAIP, SNHG3, SNORA11B, SNORA17A, SNORA3B, SNORA61, SNORA70, SNORA9, SNORD100, SNORD18C, SNORD26, SNORD27, SNORD28, SNORD42A, SNORD45B,
SNORD46, SNORD50A, SNORD50B, SNORD58C, SNORD60, SNORD68, SNORD74, SNPH, SNRNP48, SNRPD2, SNTA1, SNX15, SNX24, SNX29, SNX32, SNX6, SOCS4, SOCS5, SOD3, SOS1, SOS2, SOWAHB, SOWAHC, SOX30, SOX4,
SP1, SP110, SP140L, SP3, SPA17, SPACA9, SPAG17, SPAST, SPATA24, SPATA2L, SPATA32, SPATA33, SPATA7, SPC25, SPDL1, SPEF2, SPEN-AS1, SPG11, SPG7, SPHK1, SPICE1, SPIDR, SPIN2B, SPIN3, SPOUT1,
SPPL2A, SPRING1, SPRY3, SPTSSB, SPTY2D1, SREK1IP1, SRFBP1, SRP72, SRP9, SRPK2, SRSF10, SRSF11, SRSF12, SRSF6, SRSF9, SSBP2, SSC5D, SSNA1, SSR4, SSX2IP, ST20, ST3GAL6, ST8SIA1, STARD3, STARD9,
STK32B, STOX2, STPG2, STT3A, STX11, STX17, STX7, STXBP2, STYK1, STYX, SUCLA2, SUGP2, SUGT1P1, SUGT1P3, SULT2B1, SUMO2, SUPT3H, SUPV3L1, SUSD4, SUV39H1, SUZ12, SV2B, SVEP1, SWI5, SYBU,
SYN2, SYNGAP1, SYNJ1, SYP, SYT13, SYT2, SYT7, TAB3, TACO1, TAF1, TAF1C, TAF2, TAF7, TAF9B, TAGLN, TANGO6, TARS1, TASOR, TATDN3, TBC1D1, TBC1D15, TBC1D16, TBC1D19, TBC1D25, TBCK,
TBL3, TBXA2R, TCEAL3, TCEANC, TCF7, TCTN2, TCTN3, TDP2, TDRKH, TEAD4, TEC, TECPR1, TECPR2, TELO2, TENT5D, TEP1, TEX10, TEX30, TEX55, TFAP2E, TFCP2, TFIP11, TGIF1, TGS1, THADA,
THAP10, THAP5, THAP6, THBS3, THEM4, THRB, THSD1P1, THSD7A, THUMPD2, TIGD5, TIGD7, TIMM13, TIMM17B, TIMM29, TIMM50, TIMM9, TJP2, TLCD2, TLCD4-RWDD3, TLDC2, TLK2, TLR1, TLR2, TLR3, TLR4,
TLR5, TLR6, TM2D1, TM6SF1, TM9SF1, TMC4, TMCC2, TMED1, TMED5, TMED6, TMED8, TMEM109, TMEM120B, TMEM126B, TMEM14B, TMEM154, TMEM161A, TMEM167A, TMEM168, TMEM175, TMEM177, TMEM183A, TMEM183BP, TMEM186, TMEM192,
TMEM196, TMEM200B, TMEM209, TMEM214, TMEM222, TMEM237, TMEM25, TMEM255B, TMEM260, TMEM273, TMEM35B, TMEM43, TMEM45A, TMEM50B, TMEM53, TMEM67, TMEM68, TMEM80, TMEM86A, TMEM9, TMPPE, TMSB15B, TMSB4X, TMTC2, TMTC4,
TNC, TNFAIP1, TNFRSF11B, TNFSF9, TNKS2, TOMM34, TOMM7, TOPORS, TOX4, TP53, TPD52L2, TPGS2, TPMT, TPRG1L, TPRKB, TPX2, TRAM1L1, TRAPPC2, TRAPPC2B, TRAPPC8, TRIB1, TRIM21, TRIM33, TRIM44, TRIM6,
TRIM61, TRMT1, TRMT10A, TRMT13, TRMT5, TRMT6, TRMU, TRNAU1AP, TRNT1, TROAP, TRPC1, TRPC3, TRPC4, TRPM7, TRPV3, TSACC, TSC22D3, TSC22D4, TSEN15, TSEN2, TSEN34, TSLIG3C, TSN, TSPYL5, TSR2,
TSR3, TSTD2, TTC13, TTC14, TTC21B, TTC23L, TTC27, TTC31, TTC38, TTI1, TTLL1, TTLL13, TTLL5, TTPA, TTTY15, TUBA8, TUBBP5, TUBGCP2, TUBGCP4, TUFM, TUG1, TUT4, TVP23B, TVP23C, TVP23C-CDRT4,
TXLNG, TXNDC16, TYMSOS, TYW5, UBALD2, UBASH3A, UBASH3B, UBE2B, UBE2D4, UBE2E2, UBE2K, UBE2L6, UBE2Q2, UBE2R2, UBE3C, UBL7, UBLCP1, UBQLN1, UBTD1, UBTD2, UBXN11, UCK1, UCP3, UFL1, UGGT2,
UPF2, UPF3B, UQCC1, UQCRB, UQCRH, URB1, USO1, USP13, USP38, USP51, USP8, UTP14A, UTP20, UTP3, UTP6, UTS2B, UXT, VAMP4, VAMP7, VASH2, VAV3, VBP1, VCPIP1, VDAC3, VEGFA,
VPS16, VPS26A, VPS35L, VPS37A, VPS37D, VPS45, VPS4B, VPS9D1, VRK3, VSTM4, VTCN1, VTN, VTRNA1-2, WARS2, WASF2, WASH2P, WASHC2A, WASHC2C, WASHC3, WBP2, WBP2NL, WDFY3, WDHD1, WDPCP, WDR17,
WDR24, WDR45, WDR47, WDR48, WDR53, WDR54, WDR7, WDR73, WDR86, WIPI2, WNK1, WWC1, WWC2, WWC2-AS2, WWC3, WWOX, WWP2, XAB2, XAF1, XDH, XPNPEP1, XRCC4, YAE1, YEATS2, YIPF1,
YIPF2, YIPF4, YIPF6, YJU2, YRDC, YTHDC2, ZBED11, ZBED3, ZBED5, ZBTB17, ZBTB21, ZBTB41, ZBTB43, ZBTB49, ZBTB8A, ZC2HC1A, ZC3H7A, ZC3H8, ZC4H2, ZCCHC10, ZCCHC18, ZCCHC4, ZCRB1, ZDBF2, ZDHHC11,
ZDHHC14, ZDHHC17, ZDHHC8BP, ZFAND4, ZFAT, ZFP1, ZFP2, ZFP28, ZFP36, ZFP37, ZFP69, ZFP69B, ZFP90, ZFP91, ZFP91-CNTF, ZFPM2, ZFR, ZGRF1, ZHX1-C8orf76, ZHX2, ZKSCAN2, ZKSCAN7, ZMYM5, ZNF10, ZNF112,
ZNF132, ZNF134, ZNF135, ZNF14, ZNF142, ZNF146, ZNF148, ZNF154, ZNF155, ZNF160, ZNF165, ZNF174, ZNF18, ZNF180, ZNF197, ZNF20, ZNF202, ZNF204P, ZNF214, ZNF215, ZNF221, ZNF222, ZNF225, ZNF226, ZNF229,
ZNF230, ZNF234, ZNF235, ZNF250, ZNF254, ZNF256, ZNF257, ZNF26, ZNF260, ZNF268, ZNF271P, ZNF273, ZNF274, ZNF276, ZNF281, ZNF282, ZNF284, ZNF286A, ZNF286B, ZNF30, ZNF300, ZNF300P1, ZNF317, ZNF32, ZNF322,
ZNF324, ZNF333, ZNF334, ZNF33B, ZNF341, ZNF343, ZNF346, ZNF350, ZNF354B, ZNF354C, ZNF358, ZNF367, ZNF382, ZNF385B, ZNF395, ZNF396, ZNF397, ZNF398, ZNF408, ZNF41, ZNF410, ZNF414, ZNF416, ZNF420, ZNF425,
ZNF426, ZNF429, ZNF43, ZNF432, ZNF433, ZNF436, ZNF438, ZNF440, ZNF443, ZNF444, ZNF446, ZNF45, ZNF454, ZNF460, ZNF461, ZNF470, ZNF480, ZNF486, ZNF487, ZNF490, ZNF501, ZNF502, ZNF511, ZNF518B, ZNF524,
ZNF525, ZNF527, ZNF528, ZNF529, ZNF530, ZNF544, ZNF546, ZNF547, ZNF549, ZNF551, ZNF555, ZNF557, ZNF559-ZNF177, ZNF561, ZNF562, ZNF565, ZNF568, ZNF571, ZNF572, ZNF573, ZNF574, ZNF577, ZNF579, ZNF580, ZNF584,
ZNF585A, ZNF585B, ZNF593, ZNF596, ZNF597, ZNF600, ZNF610, ZNF611, ZNF613, ZNF614, ZNF616, ZNF620, ZNF621, ZNF622, ZNF624, ZNF630, ZNF668, ZNF669, ZNF670, ZNF670-ZNF695, ZNF674, ZNF677, ZNF697, ZNF7, ZNF70,
ZNF700, ZNF701, ZNF709, ZNF71, ZNF714, ZNF717, ZNF721, ZNF727, ZNF746, ZNF75A, ZNF763, ZNF765, ZNF770, ZNF772, ZNF773, ZNF774, ZNF778, ZNF780A, ZNF780B, ZNF781, ZNF786, ZNF788P, ZNF791, ZNF793, ZNF8,
ZNF804A, ZNF805, ZNF808, ZNF81, ZNF813, ZNF815P, ZNF823, ZNF829, ZNF830, ZNF833P, ZNF835, ZNF836, ZNF845, ZNF846, ZNF85, ZNF875, ZNF876P, ZNF879, ZNF880, ZNF93, ZNHIT6, ZNRF2P1, ZRANB3, ZRSR2, ZSCAN30,
ZSCAN31, ZSCAN32, ZW10, ZXDB, ZYG11B, ZZZ3
